GO term: positive regulation of rRNA processing
Species: Drosophila melanogaster
Database: Gene Ontology annotations
Description: Any process that activates or increases the frequency, rate or extent of rRNA processing.
Identifier: GO:2000234
Parent terms: is a positive regulation of RNA metabolic process; is a regulation of rRNA processing
Regulates: positively regulates rRNA processing
Aspect: biological process
Evidence codes: IBA biological aspect of ancestor

Genes annotated directly (1):
- l(2)05287 (lethal (2) 05287): involved in, IBA
